Organism: Dictyostelium discoideum
Source: Gene Ontology annotations
Aspect: cellular component
Evidence codes: IBA biological aspect of ancestor; IEA electronic annotation; ISS sequence or structural similarity

Genes annotated directly (2):
- DDB_G0269726 (hypothetical protein): part of, IEA; ISS; IBA
- fntA: part of, ISS; IBA

GO term: CAAX-protein geranylgeranyltransferase complex
A heterodimeric enzyme, composed of an alpha and a beta subunit. Participates in the post-translational C-terminal modification of several small GTPases, allowing their targeting to the membrane.
Identifier: GO:0005953
Parent terms: is a intracellular protein-containing complex; is a transferase complex
